Organism: Homo sapiens
Source: Gene Ontology annotations
Aspect: biological process
Evidence codes: IEA electronic annotation

Genes annotated directly (1):
- SP1 (Sp1 transcription factor): involved in, IEA

GO term: cellular response to wortmannin
Any process that results in a change in state or activity of a cell (in terms of movement, secretion, enzyme production, gene expression, etc.) as a result of a wortmannin stimulus.
Identifier: GO:1904568
Synonyms: cellular response to wartmannin
Parent terms: is a cellular response to ketone; is a response to wortmannin
